Organism: Homo sapiens
Source: TISSUES (Jensen lab), knowledge channel; confidence from 1 to 5
Aspect: BrendaTissueOBO

Genes annotated directly: confidence 4, UniProtKB-RC (2067):
CSF3R, ACAN, YBX3, USF2, RABGEF1, STAMBPL1, KIR3DL1, TNNI1, MAP4, TAOK1, GHRL, FHOD1, CNIH4, GSTM4, LARP7, CRISPLD2, CD47, SEPTIN10, ABLIM1, CDA, BCL2L11, DNM1, SIRPA, PARG, F11R,
ACP1, NUCKS1, ARHGAP6, THNSL2, IL12RB2, STK39, F8A3, TMEM258, IL37, NKG7, SCARF1, PRCC, DCP2, CDS2, ERAP1, CYTH4, RAP1B, PRG4, AMPD2, CXCL3, UGT1A1, PRKAR1A, LRRFIP2, DTD1, UBA52,
EEPD1, TMEM59, TOP2B, OSTM1, IL12RB1, THYN1, HIRIP3, SLC4A1, NXT2, MACROD1, MAGED1, SLA, LYZ, TMEM40, TCEA1, ERO1B, CER1, ZBTB25, GPNMB, CEP78, CORO1A, YWHAE, C2orf15, SDR42E1, UBE2G1,
ICOS, NPR2, XPNPEP1, PUDP, RIN3, EDC4, LECT2, YWHAH, OSM, TBCK, FOSL1, SWAP70, UBA7, ZNF571, CMTM6, SNRNP27, NHERF1, MPI, STAC, APAF1, RSL24D1, MZB1, PTCRA, STXBP6, ALDH6A1,
MCM2, PLA2G2D, S100A12, GCH1, PRKAB1, GRM3, FERMT3, CCNA1, LY86, CLASP2, ADCY6, FCHO1, PON1, MTERF4, COQ9, CYP1A1, PSMD11, MRPL48, RGS18, TMEM63A, EIF3L, OPRM1, TBXA2R, AHCTF1, PYGB,
POU2AF1, GANC, EIF4G2, NOP16, FBXO8, GMPR2, MATK, KDM5D, TCF7, LGALS12, TIMM21, RUNX1T1, TIA1, SLC7A7, GMIP, MYLK, GLB1, ESYT1, GLDC, RPS21, TGFBR3, NCF2, NT5C3A, CCL4L2, SHANK3,
IFI35, CGN, SLC35A2, HERC4, KALRN, BRD7, ABCB10, SARAF, CYBB, PTGS2, FLT3, COTL1, CD300E, MRPS7, SOX6, RNF181, MAP3K2, CCT6A, GOLT1B, TRAPPC4, RAB32, TSEN54, GLG1, ATP5MK, PDGFRA,
SOD3, XPR1, TMPO, PPID, AP3D1, IFNG, RPL36, CD27, TGFB1, ARHGAP25, CST5, EIF2B5, PPP1R2, MAGED2, C1QC, LGALSL, ADRA1A, PNISR, PSMC2, HBB, H3C1, SLC7A5, VPS13A, HNRNPD, PMPCB,
ZDHHC4, UBE2V2, VNN2, EGR3, C1RL, KIAA0513, CTSD, AR, HPSE, EIF4G3, UTY, ITGAX, JAK3, MSN, ARPC1B, NAIP, CYTL1, PCDHB16, RRP36, ESF1, PARP9, C1GALT1C1, PDE4A, PRKCB, TNIP3,
MARK3, CCR1, C4A, CDK5RAP2, ORMDL2, NEK9, RASA3, WEE1, TMEM107, SIRPB1, H3C2, ARHGEF2, FLNA, S1PR5, PNN, RALA, PFDN5, DIS3, ATPAF1, HTR3A, SELP, CCR4, EVI2B, HSPE1, HMGN2,
PIP4K2A, CCDC22, FCER2, SLC15A3, DOK7, IPO5, DBN1, RACK1, SBF1, CAPN8, NRTN, PGRMC1, PTCD1, ADRA2A, DALRD3, FASLG, MBD1, NDUFAF4, UBTD2, PGS1, IMPA1, LASP1, RPS29, ZYX, MRPL38,
FPGS, TNFRSF18, ACADVL, EEF1D, SNX3, PPP3R1, MKNK1, GOLM2, MBNL1, CLSTN3, TPP2, ARRDC1, NDUA7_HUMAN, PROC, NAT1, CXCR4, VDAC3, HLA-C, PHB2, GAPDH, VCL, FXYD5, PGK1, ATRAID, MMRN1,
CYLD, CTSZ, CSTPP1, VSIR, ACBD5, MTHFD1, KIR2DL3, CRLF2, S100A6, MYOC, CCL3L3, RCAN3, POLR1C, NGF, INIP, SERPINB2, CD160, CDS1, MRPL33, TRIAP1, BABAM1, HRH4, URB1, G3BP1, EEF2,
RUVBL2, PTDSS2, ACTL7A, LAT, TCF4, ATP10D, RAPH1, RASA2, STX5, CCNK, C1QA, ZNF254, IL16, EHD3, ATP1A2, CES4A, S100A4, ATP5PO, RPS14, FLVCR1, CD99L2, TUBB1, TMEM138, LTF, LPAR6,
NPHS1, MAP3K7, SIGLEC1, ARHGDIA, DEDD, GZMK, GNAQ, MECOM, NIPSNAP3A, PHF23, MITF, CEP290, NTF3, FGL2, TP73, DBNL, SLC6A4, ARHGAP30, SCO2, PPME1, GRAP2, TMEM230, G6PD, MYO9B, CCL7,
RABEP1, POLE, ICAM1, VDAC2, STOML2, MS4A7, MRTFA, VPS45, MAGEA1, RB1CC1, SEPTIN11, IFNW1, MYH9, TBC1D7, HIGD1A, STK16, GP5, SLC49A3, DNAJC2, PMP22, FGFR2, PCBP1, AASDH, RPL4, PF4,
CCL4, RAB14, OTUD7B, MSRB1, IFNA13, IFNL3, HMGA1, DDX27, CAMK2N2, ITM2A, SLC11A1, ANXA3, MYO18B, SELPLG, SPCS1, TMEM9, ZNF75A, PLSCR1, RAB23, PAM16, BTBD2, AHSP, ALB, GDAP1, YWHAB,
CLIP1, ATP2C1, MLC1, NCK1, GZMB, AGTR2, NLRP12, PDS5B, CD1A, PPHLN1, CD99, PLXDC2, KBTBD8, VTN, UFC1, MMD, IRF8, RAB31, CASP6, SDCBP, CFLAR, NDUFC1, VPS4B, LMO7, CFL1,
MKNK2, PELO, SRC, PPP1R15A, HEXD, ADGRG5, UBB, SLC18A2, J3QL51_HUMAN, CASS4, CHMP2A, DPH5, CYB5R3, MERTK, OPRL1, LITAF, LARP1B, PSMA4, BAZ1A, PLBD1, A8K0M9_HUMAN, PAIP2, GAL, FPR2, EPB41L2,
LSP1, MS4A4A, TMEM69, OSER1, TREML1, TMBIM1, TSC22D4, TRIM13, ETV7, SERPING1, PPM1M, TKT, HERC6, C2CD2L, RASGRP4, RYR3, MBTPS1, ZDHHC17, RNF166, PBX3, SORT1, AZGP1, HPGDS, TESPA1, PSMA3,
IWS1, CYP27A1, NIP7, CEACAM1, RNF41, MIF, ALDOA, TPI1, GAB3, FUCA1, NUSAP1, FOXM1, GATA3, AOAH, CFB, TM9SF1, CD28, STX4, TSC22D3, CD2AP, FUT5, GPR18, SELL, COLQ, PIGP,
JPT1, PIK3R5, SMARCD3, TMX1, CHI3L1, RALBP1, F12, ENY2, PDCL3, FAAP100, TAC1, FNBP1, RPS6KA3, VWF, ANKS1A, FAT1, ADAM17, STAMBP, MAP2K6, GP1BB, CAP1, MYO7A, H3C8, HBD, PNP,
CCNY, NPR1, SYNRG, ARPC5, HP1BP3, NFKBIZ, PSD4, MAGOH, RIPOR2, SH3KBP1, MED25, AIF1, GIMAP1, SCRN1, P2RY2, TFE3, IL33R, CAPZB, FCGR3A, NFATC4, PRKCA, RTCA, FOLR1, C3, MRPL18,
STAM, VOPP1, OAS3, PSEN1, E2F6, VMP1, TNFRSF10D, DOK1, TRDMT1, ABCB7, ALG5, CLK1, AURKA, TNFRSF11A, MPHOSPH8, DDOST, SNTB1, ABCB9, LOX, PNRC2, KLK3, CLUH, NELFE, RUNX1, MYPOP,
H3C3, RAPGEF2, CYB561, TSC1, TMEM60, PDZD11, ADAM8, SYTL4, CD9, KLHDC3, XCL2, MSH2, IFI16, COL11A1, SULT1A1, NDUFA2, MTDH, ENAH, TOP1, THEMIS2, GPX3, CALM1, MS4A6A, SORD, DGKA,
RIPK3, ZSCAN29, IFT25, FCRL1, H3C10, MAGEA2, EPB41, TBCA, UBE3D, SLC16A3, CAPZA2, SRRM2, CX3CR1, PPP2R2A, MTM1, CHMP4A, ZNF581, ECE1, CYB561A3, PIK3CD, SKP1, PEAR1, TRMT112, M6PR, HPS4,
PLCG1, CLEC4D, CAPN2, SERPINA1, CEP76, CD3D, GINS2, COL2A1, CEP68, RPN2, LILRB4, CD14, LRP8, CNOT2, CAVIN2, ZCCHC17, EIF5B, E9PME4_HUMAN, CDC42, VASP, SMIM24, KDM2A, SEC13, NPY1R, SRGAP3,
TAGLN2, H2BC5, EIF4EBP1, ICMT, SDHC, P2RX7, AMZ2, RNF24, NSMCE1, TSPAN7, ATP5MJ, FLI1, NTRK1, SIGLEC9, SF1, MORF4L1, PPP1R12A, TPCN2, PCMT1, CARD9, ITIH1, GK, P2RX5, MS4A3, HK2,
PAK2, AASDHPPT, CYP2C8, ZNF185, ALAD, FCGR3B, BZW2, BTD, DSTYK, LMNB2, TSC2, NONO, MT-CYB, SMAD6, LYPLA1, MPDU1, GYPC, RANBP2, ACES_HUMAN, XCL1, SMIM8, ELANE, FUNDC2, TMC8, SRP19,
MRPL42, VCPKMT, SCAMP2, HLA-B, TNFSF11, CD5, BLVRB, PLEC, PRSS21, ORMDL1, ARHGEF39, DCPS, CEP192, PRKCQ, RELL2, IDS, C8G, HIKESHI, LUC7L, NUCB1, NDUFS5, CCDC6, ELP2, RARA, TXN,
ZFP91, CASP7, AGTR1, TNFRSF9, ME2, TMEM106A, TADA2A, REG3A, ZFYVE19, KAT5, SAP25, PRRC1, VAMP3, COPZ1, MPHOSPH6, VTA1, LTB, CD69, OSTC, TMEM208, PSMD12, RGS19, TCP1, LCN2, MAGEA3,
CD4, COX16, CD226, TFAM, APOL3, TMEM14C, ACTG1, SLURP1, H3BPM9_HUMAN, CLEC12A, STXBP5, TRIM28, CD244, SERPINC1, RASAL3, SLC10A2, TRAPPC6A, MIF4GD, TOR1AIP1, CCT2, ABI1, ATL1, CALM2, FUT3, PCCB,
NOP58, CD300A, SYPL1, CHEK2, TC2N, FAM162A, SPOUT1, THBS1, MYCBP, CHD2, BIN2, ASF1A, HHEX, SLF2, CKLF, GYPB, INS, ITGAM, NCKIPSD, SYK, EIF3K, CD8B, SEC61G, TPM3, HUWE1,
MTSS1, PKM, PRF1, POLM, KCNE3, TCP11L1, PCSK5, GRK2, HSP90B1, CLASP1, GSKIP, CCNQ, FN1, CCL11, RFX5, ENO1, SBDS, CNN2, CAPZA1, CTSK, CYP4F3, PTGES3, PPP1CB, OLFML3, DIP2A,
LIMS1, MAP2K1, COMMD9, LTBP1, TM9SF4, GPSM3, TNIP1, PRDX3, CD40LG, SYAP1, ELOC, SLC6A6, TRAPPC2L, TNFRSF1A, SNRNP200, RNF6, USP39, PTPN7, RUVBL1, EIF6, TLN1, DNAJC5, ZC3H18, GFI1B, PTPRC,
CIAO1, NR4A3, TXK, SULT1A3, LTAP1, MYD88, FURIN, NDUFB1, CCL5, EBAG9, SUPV3L1, FUT7, VDAC1, APEX1, SPNS1, ZNF43, CTSC, P14, ZMYM5, ZC3H7A, BOLA2B, PTK2, ANKRD13A, MARK2, DLST,
ASB2, CCR3, MAP3K8, UNC50, PFDN2, FASTK, ANK1, ACTR3, HGF, COG5, UXT, ALDH1A1, TUFM, BCL2A1, COPB2, GAS2L1, UBE2E3, ZAP70, TMSB15A, ST14, FBP1, IL17F, HTR2A, SETD2, SNX20,
KLF11, ACTN4, SNX17, RARG, PDHA1, GATB, ATP6V1A, PYURF, HSPD1, LPIN2, AP1S2, ANO10, TBC1D10C, CTIF, NAPA, CLEC17A, EMD, CD33, TTR, ALMS1, HNRNPA1, THOC1, CEP72, SVIL, ZNF706,
PRKAR2A, CA5B, PGM2, MRPS15, CDX2, MAPK13, IQGAP2, IL23R, MIS18A, UQCR10, SLC9A1, SPINT3, JKAMP, STK10, ACKR1, CD200R1L, TBXAS1, MTRES1, LYN, PDCD5, HLA-A, IRF2, NELFCD, OSTF1, PDIA3,
KLF12, SP3, WDR1, IL1B, CCL18, BNIP2, OSBP, LARP4B, HBM, SUGT1, STOM, STRIP1, ADD1, RPL17, CHAF1B, AXIN2, SEPTIN6, TXNL1, KLRC1, PTPN11, CXCR1, NDUFC2, NPLOC4, NRBP1, AFF4,
PRDX6, RASA4, AATF, UBE2K, CD36, MTNR1A, APOE, EMILIN1, CLPTM1, TYR, SSNA1, NUCB2, FRMD4B, PLOD2, RAB3GAP2, EVL, TNIK, GJB2, KANSL1, DNASE1L1, IL13RA1, BTF3, RAP2B, FANCD2, MPHOSPH10,
EPPK1, FCGR2B, SEC63, TMSB4X, STAP1, IL18BP, IFNL2, TRAF2, SEMA7A, PRR4, NIBAN1, CCDC86, BRD8, ACTN1, CEACAM3, FLVCR2, ZDHHC8, IL13, ECH1, PRND, H3BML4_HUMAN, REV1, HAMP, SDCCAG8, CCRL2,
TREM1, APOA1, RALGPS2, GPX7, BTLA, C6, E9PJC4_HUMAN, ISL1, NDUFA7, CD84, GATA1, NOMO2, GSN, UBE2T, FMC1, FAAH, GSC, ACAP2, TNNT2, AHNAK, CARHSP1, PTPN6, CSF1, EEF1E1, TOR2A,
TASOR2, SERPINA9, ING3, ETF1, HGD, BAG1, LDHB, IL9, DERL2, MDH1, MT1H, CEP131, RBM14, SLAMF1, CST3, OXA1L, CYP4F2, GLA, KRT19, ANKIB1, ATP5MG, PTPA, NOD2, GNA11, PPIF,
TRMO, PSG9, IL31, CD200, TPD52L2, CEP57, MANF, CASP3, UBE2L3, NDFIP2, ELP5, FUT4, PRPS2, COMMD3, EIF2S3, RHCE, RELB, GPR65, PRAM1, CTR9, SLBP, PCM1, ZW10, NEK2, P4HB,
TJP2, AKAP17A, ATP2B4, C1S, PRNP, PLEK, SPHK1, FGG, ZNF688, TJAP1, RAB27B, MTRFR, ICOSLG, OASL, CDC42EP1, RAB11A, SP110, ILF3, TRIP10, TEC, ISCA2, ITGB2, EDRF1, PSMA7, ECD,
PPIL2, VIM, OFD1, H3C7, H0Y2Z6_HUMAN, IFNAR2, SLC2A5, SDHAF3, ACP2, BMX, IL17RA, CLEC2D, MICALL2, MRPL22, CD44, PLA2G4C, MACROH2A1, BST2, COASY, SMARCD1, ANKRD12, LIPA, PGPEP1, VDR, RDH5,
CES1, SMARCC2, IGF2R, RNF19B, TRPV2, CIAO2B, VCP, DUSP22, CD300LB, CAT, SIRPG, ADAM10, MRPL51, IFT81, MARCHF2, BANK1, PDPK1, EXOSC10, COG3, ANPEP, IMPDH1, FLII, HBA2, EEF1G, ALAS2,
NLRP3, MPO, SH3GL1, NFKBID, PRKCSH, NDUFA9, LYPLAL1, DLGAP5, MEN1, YIF1A, KCTD7, VPS13B, OSBPL7, NAMPT, DCXR, HLA-DRB5, GFAP, GYPA, F2, ARG1, SCAF11, ACLY, IL10RA, EIF4A3, VNN3P,
AP3B1, CD109, ASAP1, ATP2B1, SIGLEC15, NDUFB9, HACD3, CLEC10A, PPP1R14A, CARD8, SF3B2, EIF3M, CD63, LRCH3, ENO2, MTREX, CXCL5, FGFR1OP2, EIF4G1, HAUS2, EIF4ENIF1, PTGS1, SH2D2A, NDUFB6, TCAIM,
ITPR1, LUC7L2, IFNA1, CCDC59, LCP1, TRNT1, ARPC3, CTPS1, MAPK1, FAS, CCL23, COA3, MICAL1, ZNF385A, HINT1, CNR2, MRPL37, IVNS1ABP, P2RY1, SF3A2, DIAPH1, IPO9, FLNC, KIF4A, N4BP2,
REV3L, NCOA6, RTN4, CCL3L1, S100A9, CST7, FGF2, CXXC5, MAPRE2, VNN1, KLF6, IFNA17, CCL4L1, ZFPM1, FOXP1, RARS1, CYB5A, CCKBR, GPR171, H3C6, GOLGA7, ARHGAP1, KIF13B, POMP, KLRD1,
KIF2C, PDCD4, RBM22, SEC31A, UNC13D, SPTBN1, RBM14-RBM4, C8A, STX7, F5, P2RY10, DMTN, TRPC6, NFIL3, HACL1, WIPF1, CDK11B, ADAM19, CLEC7A, ZNF34, CXCL9, CBX2, SEPTIN5, CEBPG, RASSF1,
YWHAG, RSAD1, HSPA4, NR1H2, PPA2, SLC16A6, CTSG, MAGEA2B, P2RY12, SPINK8, BOLA2, IL10, IL2, TRAF3, DNAJC8, TCFL5, TBX6, PTGDR2, TMX2, EIF2B3, GNG5, P2RX4, PARVB, SLAMF8, SRSF9,
UBE2D2, NPM1, NLRC4, FARSB, NKTR, MRPS17, HLA-DRB1, LY9, APOBEC1, PMS2, FIP1L1, ZNF22, FAF2, NR4A2, TRAF3IP3, DAD1, CCHCR1, CHUK, CRACR2B, RAN, RNF103, SYTL1, FYN, NXF1, SIGLEC7,
IL18, HBA1, PFKL, BDNF, MAP4K5, HCAR3, GNGT1, MAP2K2, OSBPL3, LPAR3, METRNL, MPP1, PLK4, PI16, TYRP1, ATP8A1, SLC16A5, MAVS, DAZAP2, NCK2, SIGMAR1, NCR2, EIF3D, RCC2, SMR3B,
CENPC, SLC60A2, NACA2, GSTK1, SMC3, MKKS, TP53, PRPS1, KCNA2, TIRAP, TECR, MMGT1, TOMM70, RFXANK, STRAP, AHCY, HDAC1, SPPL3, I3L1I5_HUMAN, PNKP, RPS11, ULK3, ACTB, IVD, SLMAP,
RSL1D1, CHKB, TBC1D5, CARD19, SKAP1, NSD3, EPX, ERN1, CDK5RAP1, GPSM1, ZNF785, LPA, SON, SMAP2, BLTP1, SH2D1B, TNFRSF17, ITGB3, CHST15, FGFR4, HYOU1, ZC3H15, PLAC8, SCIMP, CAMK4,
MGAT2, MAP3K11, IL4R, CEP70, ACIN1, MT1E, UBASH3B, SLC40A1, CTDSPL2, CSNK2A1, P2RX1, SPRR3, COG4, TMEM216, DUT, DPP3, PRKD2, H2AC20, RO60, PCDHA2, HDAC3, RPL26L1, NFATC1, SPPL2A, PDLIM1,
PDE3A, CCDC167, NAGK, H3C12, RPL27, CNPY3, PIP4P1, RCHY1, ADAP2, CMC2, ITIH3, PRKX, ZCCHC7, CANX, PARD6A, RFXAP, RAB6A, ANAPC15, MS4A1, TPM4, CHAT, BHLHE40, DCAF13, KCNAB2, OSGEP,
PDCD10, YWHAZ, TMEM242, VAMP2, IL5RA, FGA, GLO1, TFIP11, CXCR6, RET, SAMHD1, H3C4, MINK1, DOK3, NLK, TLR5, ATR, BRF2, UBAC2, OTUB1, APC, CEP164, GTF2H2, PRORP, AGFG1,
PEAK3, SLC2A6, UMPS, CCL3, RCSD1, IL17A, A8K854_HUMAN, VTCN1, DDB1, EMC4, TNNC1, STARD3NL, SPN, HDGF, BCR, NUP98, ANKRD13D, ALOX15, EXOC1, CCP110, FOLR3, HSP90AB1, TMUB1, TYROBP, SBNO1,
LSM14A, CERS2, AGO3, PRUNE1, NDUFA11, COX6B1, CYB5R1, FBXL20, UTP18, SMS, FHL2, DYNLRB1, HUS1, VPS26A, MAP2K3, CTDSP2, ZBP1, TOMM40, MOB1A, USP4, S1PR4, SLC14A1, LRP1, IRS2, SIGLEC10,
CTTN, AP1M1, SLC35F6, LILRB1, NLRP1, RAB37, MGRN1, UBE4A, THUMPD1, CCKAR, ZC3HAV1, MPC1, RTCB, TMEM245, HR, FYB1, VIPR2, FOXO4, ZNF326, MR1, ZC3HC1, TUBA4A, RHPN1, COX7A2, TAGLN,
RAP1A, GUCA2B, MYNN, PDLIM5, FANCA, CEP63, SLIRP, LTC4S, MPHOSPH9, MAPK14, ARRB1, MTCH2, AHSA1, ARF6, MMADHC, BPI, ARHGAP45, FARS2, SIPA1, SEMA4D, RBM17, DBI, CD2BP2, CTLA4, TMSB15B,
PPIG, JAML, MTFP1, BCLAF1, VPS9D1, TUBB3, ZFC3H1, RAB3D, MYO1F, AZU1, PPP1R8, NT5E, NOS3, MSANTD4, SLC46A2, SIGLEC8, CD164, PRMT6, NCAPG, USP14, CEP43, TCF19, HMGN1, PTPN12, FGFBP2,
HNRNPU, NRBF2, ABCC3, ACBD3, FHL1, CFAP263, AUP1, APP, IL27RA, MAP3K1, PRKCD, KCNJ2, ERG28, LAMTOR3, KCNE1, ASB6, CD68, CYP2S1, CEP135, NACA, CAMK1, CTSA, TNFRSF8, PAWR, C9,
ADD2, ARPC4, SEMG1, ARHGDIB, CALU, ATP5PD, RANGRF, TNFSF13B, CYP11B1, CRIPT, SLC2A2, CCND3, PTK6, PTPN2, ITGA2, HM13, SPTB, DSTN, CACNA2D4, BLK, DCSTAMP, RALY, GBF1, IMPDH2, MSX1,
GLRX, NR3C2, OAS2, LANCL1, RAB1A, CYSLTR1, CXCR3, RBM25, PRDX2, GEM, BIN1, CCT5, CCT4, TRIM21, KGD4, SNAP23, YWHAQ, MRPL27, PDE4D, NSL1, JTB, HAVCR2, I3L0E3_HUMAN, NR1D2, ATP2A3,
NFKBIA, CLTC, MLL4_HUMAN, DUSP7, SHC2, CD19, KDM5C, CYP11B2, PDLIM7, LMO1, SH3BP1, EPOR, IRAK3, LIMA1, SMAP1, CRNKL1, CENPV, FKBP1A, MRPL32, DAPP1, AQP3, FGB, ACR, ABLIM3, FOSB,
KLHL6, CTBP2, UBA6, BMF, HNRNPC, CXCL1, HRH3, GYPE, PRPF19, LCP2, PREP, PPIA, HADHB, PIK3C2B, KIF26B, MAL, TST, CD59, TIMP1, LILRB2, CD300LD, NHP2, CEP350, CD93, TLX1,
DNAJC3, PLA2G4A, ARL6IP5, RABGAP1, E2F3, MATR3, HTT, GSTP1, LCK, PILRB, GIT1, NFATC3, IL4, RASGRP1, ANAPC11, CASP8, GP1BA, CXCL8, PSMD5, LGALS1, SAE1, METTL5, TLE5, IL1R1, CHD7,
CLDND1, HSP90AA1, KIR2DL1, CHMP5, SYS1, PLCG2, VAPB, LAMTOR2, MECP2, ATXN7, COMMD2, DHPS, SARNP, KSR1, DDX18, ARG2, GSR, AGAP2, PRMT5, CASP9, SORL1, ADGRE1, ITPKB, VWA8, PPBP,
MMP9, STIM1, PGD, ZNF213, ACSS2, MRPL30, RAP1GDS1, CD40, SKAP2, SAFB2, MYO18A, WARS1, SIRT6, TNS1, CNIH1, MKRN2, PSMC4, DNM1L, SLC39A11, C1orf35, NFAM1, CD300LF, ARPC4-TTLL3, VPS29, KLHL36,
NDUFB10, ZNF211, H3C11, PTPRCAP, JUP, SSU72, TRAT1, ST3GAL4, COPS3, ERP44, HMCES, CD58, SASS6, ITGAE, RHOA, GPD2, MRPS23, MTCP1, SSR4, NDUFB8, B2M, ARHGAP35, IDO1, B5MC82_HUMAN, GZMA,
ITGB7, LILRB3, WAS, CLIC4, NUMA1, CSF2, PTK2B, HSPB1, BRK1, SIGLEC12, CASP10, MED4, MYL4, GP9, SRP68, LAGE3, AP2B1, CEP85L, MTIF3, PSIP1, EIF1B, IL6ST, DOK4, PYGL, GCDH,
CALM3, SIRPB2, BTK, RBIS, AAK1, UBE2J1, LRMDA, HK3, APBB1IP, KRT1, TLR2, DNAJC17, ALDH5A1, CLLU1, CXCL11, MREG, WDR73, LRRC25, ARIH1, LTN1, CCNG2, EPS15, SUCNR1, MEFV, PPP1CA,
PDAP1, C9orf78, RANBP1, DRP2, RPSA, PIGH, PLA2G7, SF3A1, CST6, CCL17, OAS1, S100A8, GCA, EPB42, LY6E, IFNA21, MED15, GOSR1, DOCK2, SPRR2A, CD82, CMC4, FGD2, PIGT, NDUFB2,
TIMM17B, KRT12, FMNL1, CCNO, HYPK, ID3, SRRM1, PSME1, IL22, PRKAA1, FARSA, APRT, PEX19, GFUS, FGD3, PML, ATP5MF, YARS1, KCNA3, EIF4E2, NUDT5, FKBP4, CYTIP, FCGR1BP, FCER1G,
METTL2A, RC3H2, RETREG2, ADRB2, ITGA6, RSU1, AHSG, ESM1, FAM76A, CXCL13, REPS1, CCL22, VAMP5, HAUS5, DPP4, IPO7, MRPS28, SEPTIN2, SCFD1, PTAFR, KTN1, ACTR3B, AP3M1, MED11, RTN1,
MAP1B, HAUS4, EHD1, CMTM8, SUSD1, PRTN3, COMMD10, NSFL1C, GSTA2, PALM, CYP20A1, GMFG, SERPINB1, SYVN1, THRAP3, ARHGEF12, ERLIN1, KIAA0586, BANP, CSF2RA, DCTN2, TAOK3, EPN1, ACAD9, DGLUCY,
MED30, CXCR5, SULT1A4, CD3E, POP5, TRAIP, MMP8, RAC2, NCKAP1L, ERBIN, LMAN1, PRPF40A, RIN2, TMEM109, OSGIN1, CD151, BMI1, FZD5, CROCC, SPAG7, ATP6V1G1, LIG1, UBR1, ASAP2, MAP3K5,
MRPL15, EMP1, USP24, ADD3, ARPC2, RCL1, GRAP, CDKN2D, MRPS24, GRN, GRB2, RELT, ASAH1, DOCK10, GK5, HMGCR, CLU

Term: blood
1: The fluid that circulates in the heart, arteries, capillaries, and veins of a vertebrate animal carrying nourishment and oxygen to and bringing away waste products from all parts of the body. 2: A comparable fluid of an invertebrate.
Identifier: BTO:0000089
Parent terms: part of hematopoietic system
Child terms with annotated genes: blood plasma (508); peripheral blood (203); hematopoietic cell (789); umbilical cord blood (340)
